Set: MP_ABNORMAL_LIQUID_PREFERENCE
Species: Mus musculus
Database: MSigDB 2026.2.Mm, Mammalian Phenotype Ontology
Description: the desire to drink more or less fluids than average, or to drink unusual fluids
Exact source: MP:0001423

Members (32):
Acads Adora2a Cacna1b Calhm2 Ccl2 Ccl3 Ccr2 Cpe Crhr1 Disc1 Drd2 Eps8 Faah Gabrb1 Gpr26 Iglon5 Itpr3 Khk Men1 Mpdz Nos1 Npy2r Pou2f3 Prkaa2 Prkcg
Setd1a Slc18a2 Slc29a1 Slc6a1 Slitrk2 Trpv1 Unc79
